GO term: positive regulation of mRNA splicing, via spliceosome
Species: Danio rerio
Database: Gene Ontology annotations
Description: Any process that activates or increases the rate or extent of mRNA splicing via a spliceosomal mechanism.
Identifier: GO:0048026
Synonyms: positive regulation of nuclear mRNA splicing, via spliceosome; up regulation of nuclear mRNA splicing, via spliceosome; up-regulation of nuclear mRNA splicing, via spliceosome; upregulation of nuclear mRNA splicing, via spliceosome
Parent terms: is a positive regulation of RNA splicing; is a regulation of mRNA splicing, via spliceosome; is a positive regulation of mRNA processing
Regulates: positively regulates mRNA splicing, via spliceosome
Aspect: biological process
Evidence codes: IBA biological aspect of ancestor; IMP mutant phenotype; IPI physical interaction; ISS sequence or structural similarity

Genes annotated directly (5):
- celf3a (cugbp, Elav-like family member 3a): involved in, ISS
- celf4 (CUGBP, Elav-like family member 4): involved in, ISS
- dazap1 (DAZ associated protein 1): involved in, IBA
- dhx37 (DEAH-box helicase 37): acts upstream of or within, IMP PMID:24027265; IPI with glra4a PMID:24027265; IPI with glra3 PMID:24027265; IPI with glra1 PMID:24027265
- rbmx (RNA binding motif protein X-linked): involved in, ISS
